# Hyperostosis corticalis generalisata

Organism: Homo sapiens
Source: Enrichr library Rare Diseases AutoRIF ARCHS4 Predictions
Set type: genes associated with a disease
Resource: https://amp.pharm.mssm.edu/geneshot/

Genes (200):
ABCC1, ABCD1, ABL1, ACTN1, ACTN4, ADAM9, ADGRA2, AKT1, AKT1S1, ANKRD52, ANO6, APH1A, APLP2, ARFGAP1, ARHGEF11, ARHGEF17, ATRN, BMP1, C1R, CALR, CAPNS1, CAVIN1, CD151, CD81, CDC42BPB,
CDC42EP1, CENPB, CHMP4B, CHPF, CHPF2, CKAP4, CLCN7, CLPTM1, CNOT12, COL12A1, COL16A1, COL18A1, COL5A1, COL6A1, COL6A2, CRTAP, CTSD, CTSZ, CYB5R3, CYFIP1, DAPK3, EFEMP2, EHD2, EMILIN1, ENG,
ERF, EVC, FAM20C, FBN1, FKBP10, FLII, FLNA, FN1, FNDC3B, FSTL1, FURIN, GAA, GALNT2, GANAB, GAS6, GNAI2, GNS, GPR107, GRINA, GRN, H6PD, HDLBP, HEG1, HEXB, HTRA1,
IGF2R, IGFBP4, IL13RA1, INF2, INPPL1, ISY1-RAB43, ITGB1, ITGB5, KIRREL1, LAMB1, LAMB2, LAMC1, LAMP1, LASP1, LGALS1, LMNA, LOXL2, LRP1, LRP10, LTBP2, LZTS2, MAN1B1, MAN2B1, MAPKAPK2, METRNL,
MGAT1, MGAT4B, MINK1, MMP14, MMP2, MOGS, MRC2, MVP, MXRA8, MYH9, MYO1C, MYO9B, MYOF, NAGLU, NCOR2, NDST1, NECTIN2, NFE2L1, NIBAN2, NID1, NOMO1, NOMO2, NUCB1, OGFR, OSMR,
P4HB, PARVA, PCOLCE, PDGFRB, PIEZO1, PLEKHM2, PLOD1, PLOD3, PLXNB2, PLXND1, PNPLA6, POFUT2, PPARD, PPP1R12C, PRKCSH, PTK7, PXDC1, RAB11FIP5, RAB35, RAB5C, RCN3, RRAS, RRBP1, RUSF1, SCAF1,
SCARF2, SDF4, SEC61A1, SELENON, SEPTIN9, SERPINH1, SH3PXD2A, SH3PXD2B, SHC1, SLC12A4, SLC16A3, SLC38A10, SLC39A13, SLC39A7, SLC4A2, SNX33, SNX9, SORBS3, SPHK1, SPSB1, SUPT6H, SURF4, SYDE1, SZRD1, TAOK2,
TBC1D2B, TBC1D9B, TFE3, TGFBI, TGOLN2, TIMP2, TLN1, TMBIM1, TMEM127, TMEM214, TMEM259, TMEM63B, TNS3, TPCN1, TPM4, TRAM2, TSPAN4, TTYH3, UPF1, VASN, WDR1, WDR81, ZC3H7B, ZDHHC5, ZYX
